Disease: congenital chylothorax
Species: Caenorhabditis elegans
Database: Alliance of Genome Resources disease annotations
Description: A pleural disease characterized by the accumulation of chyle within the pleural space leading to respiratory distress, malnutrition and immunological compromise, either immediately after birth or within the first few weeks of life.
Identifier: DOID:0060646
Synonyms: congenital hydrothorax
Parent terms: is a physical disorder; is a Chylothorax
Evidence codes: IEA electronic annotation

Associated genes (3):
- elk-2 (ELK transcription factor homolog): implicated via orthology, IEA based on Elk3 (Mmu)
- lin-1 (ETS domain-containing protein): implicated via orthology, IEA based on Elk3 (Mmu)
- pat-2 (Integrin alpha pat-2): implicated via orthology, IEA based on Itga9 (Mmu)
